Organism: Mus musculus
Source: Enrichr library MGI Mammalian Phenotype 2017
Set type: genes associated with a phenotype

Genes (20):
Cops5, Ddx11, Fgf4, Gata6, Gins4, Hsd17b12, Klf5, Mis18a, Nbn, Palb2, Paxip1, Recql4, Rptor, Ruvbl1, Sall4, Serpinb5, Setdb1, Smad4, Zfp830, Zpr1

Gene set: MP:0012113 decreased inner cell mass proliferation
